2-oxoglutarate metabolic process
Gallus gallus, Gene Ontology annotations

The chemical reactions and pathways involving oxoglutarate, the dianion of 2-oxoglutaric acid. It is a key constituent of the TCA cycle and a key intermediate in amino-acid metabolism.

Identifier: GO:0006103
Synonyms: 2-ketoglutarate metabolic process; 2-ketoglutarate metabolism; 2-oxoglutarate metabolism; alpha-ketoglutarate metabolic process; alpha-ketoglutarate metabolism; alpha-oxoglutarate metabolic process
Parent terms: is a dicarboxylic acid metabolic process
Child terms with annotated genes: 2-oxoglutarate decarboxylation to succinyl-CoA (1)
Aspect: biological process
Evidence codes: IBA biological aspect of ancestor; IDA direct assay; IEA electronic annotation; ISS sequence or structural similarity

Genes annotated directly (4):
- DLD (dihydrolipoamide dehydrogenase): involved in, IBA
- GOT1 (glutamic-oxaloacetic transaminase 1): involved in, ISS
- GOT2 (glutamic-oxaloacetic transaminase 2): involved in, IDA PMID:8665890
- MRPS36 (mitochondrial ribosomal protein S36): involved in, IEA; IBA

Genes annotated directly: involved in, IEA (5):
GPT2 IDH1 L2HGDH OGDH PHYH
